Organism: Homo sapiens
Source: Enrichr library DSigDB
Set type: genes related to a drug: targets, kinase assay hits, perturbation signatures and literature links
Resource: http://tanlab.ucdenver.edu/DSigDB/DSigDBv1.0/

Genes (22):
- ABCB1 (ATP binding cassette subfamily B member 1)
- AR (androgen receptor)
- ATAD5 (ATPase family AAA domain containing 5)
- ATXN2 (ataxin 2)
- CBX1 (chromobox 1)
- CYP19A1 (cytochrome P450 family 19 subfamily A member 1)
- CYP1A2 (cytochrome P450 family 1 subfamily A member 2)
- CYP2C19 (cytochrome P450 family 2 subfamily C member 19)
- CYP2C9 (cytochrome P450 family 2 subfamily C member 9)
- CYP2D6 (cytochrome P450 family 2 subfamily D member 6 (gene/pseudogene))
- GMNN (geminin DNA replication inhibitor)
- HTT (huntingtin)
- KCNH2 (potassium voltage-gated channel subfamily H member 2)
- MPHOSPH8 (M-phase phosphoprotein 8)
- MTOR (mechanistic target of rapamycin kinase)
- PPARD (peroxisome proliferator activated receptor delta)
- RGS4 (regulator of G protein signaling 4)
- SLC6A3 (solute carrier family 6 member 3)
- STK33 (serine/threonine kinase 33)
- TDP1 (tyrosyl-DNA phosphodiesterase 1)
- THPO (thrombopoietin)
- TP53 (tumor protein p53)

Gene list: Vanoxerine TTD 00011764
